# MAX MYOCYTE MM9

Organism: Mus musculus (genes given as human orthologs)
Source: ChEA3, ENCODE ChIP-seq library
Content: genes bound by the factor in one ENCODE ChIP-seq experiment

Putative targets (1009):
ANAPC15, RNF151, PDSS1, MBTPS2, PRKAR1A, FBXO48, RBM25, DCTN1, COL5A3, PCDHGC3, RPL14, SEPTIN11, SLC25A26, RPLP0, ITGB5, AURKA, STAT3, NHP2, LMBRD1, SUDS3, ANGPTL4, PIK3C3, EPRS1, KIF2C, RUVBL2,
DZANK1, TUT1, VIPAS39, ARPC3, SNX1, TRUB1, CPSF1, SELENOF, PRDX6, NME2, CIAO2A, VTI1B, NSUN4, TMPPE, CDC42SE1, MTG1, NUP54, AIMP1, LONP1, BLCAP, CCNE2, SPRED2, NME6, GAS5, BCAS3,
PYCR1, MRPL36, MARS1, MCM7, WDR18, TRMT6, VDAC2, AMPD2, DCP2, HEATR1, SNX5, HNRNPUL1, MICAL1, SRD5A1, RABL6, ST3GAL1, WDR12, DDIT3, NIPBL, IMP4, ATP5PB, TLN1, ZMAT3, CHGB, TXNL4B,
SNHG1, SPHK2, PHB1, PER2, YIPF2, HDGF, S100PBP, MAX, MICU2, CDC73, CMC1, RRP1B, NDUFA7, IRGQ, TBCK, HOGA1, PSMG2, POLR3D, RPS28, TMEM209, TTC8, SARS1, DCAF11, NME1, TMEM230,
SENP5, LAMTOR2, MBD6, VARS1, IPO4, LGALS3, RPL13A, DDX18, SLC20A2, VPS37C, EIF4EBP1, FAM162A, METTL21A, THUMPD1, GTF2F2, CCN4, FNBP4, CFAP20, ACSL5, TWNK, CALCOCO1, RAN, CR1L, SLC33A1, CATSPERD,
TOB2, UBAP2, FARS2, TAF8, KCTD9, SGSM2, SMYD5, ZRANB2, TBC1D22A, SAP30BP, DYNC1LI2, ABCA1, ZBTB11, TBC1D15, SNHG5, WIPI1, ERCC6, KLHL28, DCAF13, NUP214, PPAN, FMNL3, CCNG2, ABCA12, ALG3,
NHLRC3, SLC6A9, EAF2, PI4KB, TACO1, DHX38, RABGGTB, RRP15, RPTOR, CACTIN, ZFYVE26, NPAS4, GOSR2, MYG1, XPNPEP3, BRAT1, VCF1, KRT80, TMED2, RPL7, UBE2G2, YJU2, FAM216A, RPL3, TRIM47,
KANSL2, LRTOMT, ATPAF2, USE1, MRPL21, RPL8, AK2, XPOT, TOMM5, GRK4, RNMT, MEPCE, KTI12, PROSER1, EDA2R, SNORD45C, INO80, GORASP2, HSF1, CCDC134, FOXN2, TOGARAM1, GPRIN1, TMED7, UBA1,
SNORA33, SCFD2, PBRM1, ANAPC11, USPL1, ANAPC10, UTP20, SLC19A1, HARBI1, CDK5RAP3, PIN4, EEF1D, KIFC1, TMPRSS9, TEF, RIOK2, HTRA2, NLE1, ZFAND5, MCPH1, SLC39A9, BUD31, DNAAF10, NOP2, ING5,
ZCWPW1, EIF2B5, PUS7L, PNPO, KLF16, DNAJC16, PPP1R15B, LPIN3, HS2ST1, WRAP53, AP4M1, SURF2, NPM1, KDM3A, METTL17, ENY2, H4C14, DNAJB11, RRP12, SUCLG1, ABCE1, COX7A2L, TAF12, NEURL2, LRRC61,
STX16, MDH1B, CDC20, RPS6KA2, GOSR1, TMEM208, TTC33, RECQL5, PTMA, HAS2, CBX5, COG8, ACTR10, MRPL43, ATAD3A, FOSL2, DYM, PUS1, CTTNBP2NL, MEIG1, NR6A1, RPS2, CTXN2, GALK2, CENPW,
EZH2, DHX33, HSF2BP, SAMM50, DARS1, FOXJ3, SERBP1, NOL8, JUNB, MKRN3, POLR3F, PES1, PWP2, TBL1X, TBC1D13, MRPS18B, DGUOK, FBXO32, NOP14, TFAP4, CLNS1A, CRY1, TSN, NUF2, PIM3,
VPS4B, UBE2C, PTP4A1, USP2, RAD51AP1, SNORD1C, PCBP1, PIK3IP1, ANKLE2, GID4, RPS12, U2AF2, ALG2, TTC21B, CEBPZ, SLC38A7, POLR2L, COX18, EIF5A, SNORA78, PTBP1, FDPS, CEP76, ALKBH5, ZSWIM8,
G6PC3, RTBDN, SLC7A11, UBQLN4, PSMD5, TOMM34, WDR62, ZCCHC7, PPAT, SNORD32A, AP2M1, DDX52, PSPH, ANP32B, EMC2, DDX39B, ESF1, LRR1, MAZ, GTF2IRD2, POLR1G, SEC23IP, MAPKAPK5, FTSJ3, SURF1,
CMTR2, PCNX3, RACK1, SCO2, UBE2Q1, CCNY, MRPS7, BYSL, ODAD4, HM13, BRD8, SLC35B1, TMC6, METTL23, PDCD11, ATP5MC2, LARS1, UFSP2, GRWD1, SNORD43, COG4, DKC1, RPS11, ORMDL3, TBC1D17,
DNAJB9, TXN2, GTF3C4, MCM3, DDX56, NUDT13, TCOF1, ULK3, ALG8, NOP56, TRMT1, CNOT9, PKM, SNRNP48, KRR1, ISCU, VSTM2L, TIMM21, TRMT61A, LSM14A, TNFAIP1, NOLC1, COMMD5, ABRAXAS1, PPP1R14B,
DNAJA3, RPS9, QTRT1, TMEM185B, SDAD1, S100A1, ANAPC7, ZBTB40, ATP5MG, RPS5, MND1, RWDD1, DNAAF19, MIR499A, WDR4, GABARAP, GPT2, PTGES2, ADAMTSL4, TNS2, CAPN2, STAM, MTHFD1, B3GALT6, HNRNPH3,
PSMB3, NOP10, CDV3, DRG2, SLC7A1, ATP5MC1, USP16, RPL27, DDX19B, CAND1, TMA16, RNH1, CAPRIN1, HAGH, EXTL2, PPP2R3C, YWHAG, ZC3H10, MTBP, ZHX2, PPRC1, MNT, SNHG10, UBE2B, JAG1,
RBBP5, SND1, NOL6, TOP1, UBFD1, AAAS, SLC25A29, RPL37, ADCK5, QTRT2, NAT10, OSGEP, PHGDH, TSR1, TM9SF1, NDC1, ALDH1L2, ALYREF, BRIX1, SNORD19, ADAMTS6, PSMC5, TMED1, PTEN, MAP4,
CETN3, INTS12, BAALC, CFAP57, PSMD3, EXOSC4, SNORD52, SNORD72, S100A13, HADHA, REXO1, MTDH, MIGA2, MXD4, ELOVL1, PPIL3, CCT6A, HBP1, ACSL6, METTL1, ISY1, RPF2, HADHB, FAHD1, AHSA1,
SNW1, CDK7, ATG13, JOSD2, HJURP, RPLP2, TMC8, MPHOSPH10, SLC35E4, FASTKD2, NUP205, EIF3D, CCT5, CCDC163, ZC2HC1C, TSPAN4, WDR77, UFM1, RRN3, ORAI2, MCEE, GADD45A, POP1, LRRC24, CMSS1,
SEH1L, ARID2, TIAL1, SEC61B, TRIM65, SH3GL1, OBI1, PDXP, CLPTM1L, TXNIP, CS, NUDCD1, MRPL34, SNHG9, PPP1R13L, PCK2, SESN1, DCLRE1C, ILK, EIF4ENIF1, PPP4R3B, RBM28, NUCLEOLIN, GPN3, SIL1,
SNORD35B, FCF1, RPL4, POLR2K, ASB5, HERPUD2, ST13, SKP1, TIMM10, ARHGAP11A, RCBTB1, SIN3A, NUP85, KLF10, TAF9, SCARNA13, DBP, RBM15, EIF4A2, NR1D1, IQCE, WDR36, RAD17, RTEL1, IRF9,
IARS1, PKHD1, SNORD49A, TCP11L2, HK2, GOLGA5, EIF2S2, RIDA, LRRC8A, TIMM22, RBM4, COPS2, SLC30A7, SLC7A5, ALAD, NSFL1C, HHIPL1, DCUN1D1, SLC25A32, HARS2, STT3A, MCRS1, TBCCD1, NOL12, PLA2G6,
DFFB, HECTD3, TRPM7, UBB, NUP58, MTTP, LLPH, MRTO4, XBP1, GTPBP4, KLF9, DYNC1LI1, RPL35A, RAD1, MED11, IRAK4, SWSAP1, THOC1, PARL, CAVIN4, LAPTM4A, POLR3H, THG1L, PASK, SLC1A4,
FBXL20, AP3M1, SHMT2, CCT8, VMP1, MIR206, HILPDA, TRIB1, SF3B3, GLB1, TTC27, IPO13, USP1, TMEM109, VMA22, ECE2, HDAC2, SNRNP200, SELENOK, RPL12, GSTCD, B3GNT2, NCKAP5L, ADK, ATP5F1D,
SART3, CREBRF, AUP1, COX20, CNBP, POLG, DNAJC27, SLC25A39, DDX10, ERH, UBR5, UNG, PTPRS, CDCA2, CHRNA1, SMCR8, MAFF, GGA3, TMEM43, TTI2, STX4, APEX1, INCENP, LRSAM1, AKT1S1,
POLR3B, MIMS1, SAYSD1, NBR1, FSCN1, BRCA1, MIR345, SMC2, HOXC13, DUSP18, GLRX5, TMEM240, TM9SF4, RPS10, KLHDC4, PPP1R10, B9D1, SP1, KLHL21, QTGAL, DHRS7, LYRM4, HSPBAP1, GIT1, MACROD1,
CNNM2, SGF29, RPS27A, EARS2, HARS1, KATNAL2, HACL2, GJA1, SNORA2C, ATP5MK, MCM8, DRC9, PNO1, RPL19, DPH6, AARS1, ARV1, EFTUD2, TRAP1, PSME3, GPATCH4, COXFA4, MLLT11, SELENOW, SHMT1,
CDCA8, FOXO3, PDZD8, EIF3E, MORC3, PYCR3, NARS1, PVT1, RPL21, FAM168A, RRS1, ANAPC1, SAE1, HDHD3, SERPINF1, MOB1A, FNTB, POLR1B, IGHMBP2, BCKDHA, QRICH1, NUP155, AKAP1, DDX21, GPHN,
PIH1D2, SYNE3, SNORA52, CLTC, ANKRD13B, NDUFAF7, GYS1, FOXP4, UROD, ILF3, HSPA9, SUPV3L1, SDF4, SNORD110, NUFIP1, SLC49A4, BRCA2, PFKL, RPL7L1, EXOSC5, SNORD65, TMEM11, BOP1, NVL, ECD,
UPF2, NCLN, ARF6, KIF20A, AATF, BCL7B, MIX23, PPIA, TIMM9, SIRAL2, GJA10, PSMD1, GAR1, SNORA65, TBC1D25, CTSA, SNORA64, DTL, PSMD12, USP36, RPL30, NACA, CSTF1, FASTKD4, ESPL1,
SRM, EIF4A1, NFE2L1, TELO2, HIGD2A, IFT20, EHMT2, TAF4B, ATPSCKMT, NDUFAF5, DTYMK, PPM1A, PAICS, UTP25, IFRD2, FZD7, RPUSD2, ARL6IP5, MRPL1, VGLL4, KPNB1, KMT2B, YARS1, WDR89, ZBTB10,
ASXL2, POLR2E, PSMA5, NDRG1, EBNA1BP2, WDR81, SERTAD2, NKTR, CACNG1, MAP2K3, STAM2, NIP7, PELP1, MRPL35, WARS2, RHEB, GRN, ELAC2, CAMK1D, CSTF2T, MRM1, RANGAP1, RDH10, GORAB, FAF1,
SNORD2, CHST12, VPS51, FHIP2A, SET, ATF7, AMD1P2, PLA2G2E, TUBA1B, SNORD100, ZFP91, HNRNPA1, PRDM4, ORC2, LZTFL1, PSAT1, TMEM120B, TASP1, ATF6, TTC13, MRPL11, ADM2, CEBPB, TGIF1, CRY2,
AMD1, EMP3, MTHFD2, PAK1IP1, DOHH, POP7, AVPI1, MAN1A2, TOMM20, SLC9A9, NOP58, LETM2, SEC61A1, NUPR1, UBE2I, TOP3A, SDC4, CYCS, MMACHC, SNRPG, DAZAP1, CHCHD4, MAST2, NOP16, INTS7,
MRPL13, DENND6B, RASA3, GTF3C6, MED20, ABHD8, UBE2G1, UTP23, UNK, MRPS5, JMJD6, MAP3K11, RNPS1, FKBP11, BIRC6, SNORD93, CEP57L1, FOXRED2, METTL2A, TMEM167B, CEP104, PDAP1, SENP2, SEC11C, RPP38,
TNPO3, EIF1, DPH5, DDX31, RAD51B, RPL18, JAGN1, RRP8, RPS6KA5, DPAGT1, MYBBP1A, SNORD49B, CENPP, CCDC47, EMC1, DPH1, PIGG, BAG6, EIF4H, ADH5, LURAP1L, R3HCC1, MTFR1L, DDX42, SNORD35A,
TARS1, ALPK1, POLR1A, MYCL, PITRM1, ZBTB37, MTHFD1L, PTRH2, ZWILCH, SNORD57, TFIP11, FBXL9P, GNL3, CCT4, PPP1R7, NOC3L, TICAM1, ITGB7, SECISBP2, SLC3A2, RPS6, NIF3L1, CKS1B, ALDH18A1, PABPC1,
NACC1, PER1, TIGD5, COPS7A, ATF4, MDN1, MRPL23, PRDX1, FARSB, INSIG1, CARF, NSUN2, TLE3, CCDC86, PYROXD1, BCDIN3D, NUDT9, ATL3, ACTR6, PTCD3, CNPY2, FADS3, TRMT10A, VAV2, VDAC1,
RCC2, CCDC126, CLPP, DHRS13, POM121, SHC1, CAPN10, SNORD96A, SCX
